Organism: Mus musculus
Source: Gene Ontology annotations
Aspect: biological process
Evidence codes: IMP mutant phenotype

Genes annotated directly (1):
- Cd5l (CD5 antigen-like): acts upstream of or within, IMP PMID:25284781

GO term: positive regulation of complement-dependent cytotoxicity
Any process that activates or increases the frequency, rate or extent of complement-dependent cytotoxicity.
Identifier: GO:1903661
Synonyms: up regulation of complement-dependent cytotoxicity; up-regulation of complement-dependent cytotoxicity; upregulation of complement-dependent cytotoxicity
Parent terms: is a positive regulation of cell killing; is a regulation of complement-dependent cytotoxicity
Regulates: positively regulates complement-dependent cytotoxicity
